phenylalanyl-tRNA aminoacylation
Gallus gallus, Gene Ontology annotations

The process of coupling phenylalanine to phenylalanyl-tRNA, catalyzed by phenylalanyl-tRNA synthetase. The phenylalanyl-tRNA synthetase is a class-II synthetase. However, unlike other class II enzymes, The activated amino acid is transferred to the 2'-OH group of a phenylalanine-accepting tRNA. The 2'-O-aminoacyl-tRNA will ultimately migrate to the 3' position via transesterification.

Identifier: GO:0006432
Parent terms: is a tRNA aminoacylation for protein translation
Aspect: biological process
Evidence codes: IBA biological aspect of ancestor; IEA electronic annotation; ISS sequence or structural similarity

Genes annotated directly (5):
- FARS2 (phenylalanyl-tRNA synthetase 2, mitochondrial): involved in, IEA; IBA
- FARSB (phenylalanyl-tRNA synthetase beta subunit): involved in, IEA
- FARSA (phenylalanyl-tRNA synthetase alpha subunit): involved in, IEA; ISS; IBA
- LRRC47 (leucine rich repeat containing 47): involved in, IEA
- A0A8V0XGA7: involved in, IEA; IBA
